Organism: Canis lupus familiaris
Source: Gene Ontology annotations
Aspect: biological process
Evidence codes: IEA electronic annotation

Genes annotated directly (2):
- F2RL1 (F2R like trypsin receptor 1): involved in, IEA
- OR51E2 (olfactory receptor family 51 subfamily E member 2): involved in, IEA

GO term: positive regulation of renin secretion into blood stream
Any process that activates or increases the frequency, rate or extent of renin secretion into blood stream.
Identifier: GO:1900135
Synonyms: positive regulation of renin release into blood stream; up regulation of renin release into blood stream; up regulation of renin secretion into blood stream; up-regulation of renin release into blood stream; up-regulation of renin secretion into blood stream; upregulation of renin release into blood stream
Parent terms: is a positive regulation of protein secretion; is a regulation of renin secretion into blood stream
Regulates: positively regulates renin secretion into blood stream
